Organism: Homo sapiens
Source: ChEA3 tissue library, osteoblast
Content: genes co-expressed with the factor in samples of this tissue

Co-expressed genes (300):
TRMT10C RPF1 C1D C18ORF21 MNAT1 AFP PTRH2 DCTN6 TEFM PET117 HPF1 MRPL36 HDAC8 MRPL50 ALG5 ANAPC10 NDUFAF1 APOO ZFAND2A OR10Y1P NDUFAF4 LYSMD2 TXNDC9 VCF1 HNRNPA1P35
C1orf50 CCL3L1 LSM1 NEURL3 CRIPT METTL18 PLA2G1B AC073135.3 STX18 HSD3BP5 SYCE3 GCSHP5 CATSPER1 MSMB APOM PDCD10 C2orf76 POMP C7orf33 RP5-1055C14.6 CISD1 UQCRFS1 RP11-65N13.6 HBQ1 CAMTA1
TIMM8A LCE1C RAMAC NAA20 AC007969.5 RPP40 SNRNP27 DYNLT1 MRPL15P1 RPS2P32 RPS24P8 RLN2 CALHM6 CFAP45 CCL3 MLF1 CRYBG2 UGT1A10 OR7C2 ARL9 C22orf31 RPL12P16 NOP16 LINGO4 HMGN2P31
DNAJB5P1 PSMD6 FAM24A PAX6 AC138517.5 MRPL44 BOLA2 TOMM5 AKR1C7P PSMD10 GON7 RP11-1281K21.1 CWC15 RP9 HIKESHI CLPSL1 RP11-108M9.5 LYSET SNRPB2 CRYBA1 RP11-432M8.9 LHX3 SS18L2 DEFB4B RPS2P46
RPS3AP47 FRG1 OLFM3 SPAG1 RBMX2 TXN KRTAP21-2 MRPL20 LGALS4 GNA15 COXFA4 ZNF101P1 RP1-223H12.5 TMEM52 CHCHD4 MRPL47 RPA2P2 CCL11 STOML3 TCN1 RBP7 TCEAL5 CLK3P2 EAF2 PMS2P1
FEM1AP3 MRPL18 GKAP1 CHCHD4P4 CPA3 TIMM8B HBA1 LGALS7 KRTAP4-4 COX16 POTEM LCE1E DNAAF2 RPL7AP66 PDYN AP000580.1 CEACAMP9 NDUFV2 DHDH OR10J3 CH17-13I23.3 RP11-210H10__A.1 RP11-38C17.1 RP11-51O6.1 CTB-25J19.1
PSMA5 SDHAF3 C1orf53 MRPS22 RP11-263C16.2 GTF2A2 NDUFA6 LRRC26 BTF3L4P2 COA6 ATP5MC1P4 CTD-2062F14.2 GNGT2 RP11-229C3.4 RXRG APOC3 PI3 MCTS1 FUOM DPM1 GUCA2B FUNDC1 AC006326.3 TEX30 TEN1
CHAC2 RP11-508N22.6 RP5-1107A17.2 RP11-10G12.1 DYNLT2B CXCL11 ADGRE1 BCL2A1 KRT222 MRPS31 CFAP141 TEX13D BCRP6 DUXAP3 RP11-104D21.2 RP11-191L9.5 RP11-488I4.2 RP11-507F16.1 TRAPPC2P7 TRBV7-7 AC009892.2 AC079907.1 AC138623.1 AF228730.5 DHFRP2
KRT18P43 RBMY1F RP11-10F11.3 RP11-393B14.2 RP11-399L7.3 RP11-463J7.3 RP11-812E19.13 RPSAP65 ELOCP12 ELOCP6 VN1R65P CTB-49A3.1 FLT1P1 HMGN2P22 LOC401913 MED13P1 MTND1P17 OR4A21P RHAG RP11-12N13.2 RP11-368M16.8 RP11-424I3.1 RPL12P5 SOX14 RP11-630H24.3
GOLGA5P1 RP11-515C16.1 UGT2B28 CYP4F44P RP5-1128N12.2 HNRNPCP9 OSBPL9P4 TRAJ42 B3GALT1 APIP OR51A8P RPL21P135 ETFA MTCO3P20 ZNF965P AC009541.1 RPS23P6 TRAJ16 RP11-158I3.1 TMPRSS11E UBE2WP1 RP11-496B10.1 ST20 ADAM2 PNLIPRP2
RP11-107P7.6 IGHV1-3 OR4A5 RP11-427E4.1 SARNP MARK2P5 OR7A15P RAB28P1 YBEY CHCHD1 RPS23P1 ACTR6 OR6C64P RP1-101K10.4 MTCYBP29 CTD-2396E7.7 LL22NC03-88E1.17 RP11-134L4.2 IGLV6-57 FRG2IP OR4C7P RP11-3K16.1 RP11-639F1.2 NDUFAF2 RP11-404F10.5
HMX2 BCL9P1 OR2W5 HNRNPH1P2 FAM30B RNF19BPY RP11-358D17.1 RP11-662I13.1 RP11-521C20.1 CETN1 GSG1L2 PRSS29P OR5M13P OR7E145P RP11-98P2.1 POLR2K GU182352.1 ARPC3 INSM2 RBAK-RBAKDN MTCO2P31 PTS TEX47 RP11-580P21.1 MORN2

Transcription factor: GTF2B (general transcription factor IIB)
